# pro B progenitor, bone marrow

Organism: Homo sapiens
Source: Human Reference Atlas ASCT+B tables
Organ: bone marrow
References: https://doi.org/10.1073/pnas.172384399

Gene markers (5):
DNTT MME RAG1 RAG2 VPREB1

Protein markers (4):
CD10+/- CD127+/- CD19+ CD34+

Located in: Bone marrow
